Organism: Homo sapiens
Source: Enrichr library PFOCR Pathways 2023
Set type: genes read from a pathway figure of a published paper
Resource: https://pfocr.wikipathways.org/

Genes (9):
- BAX (BCL2 associated X, apoptosis regulator)
- CASP3 (caspase 3)
- CASP9 (caspase 9)
- CAT (catalase)
- GPX1 (glutathione peroxidase 1)
- PRDX2 (peroxiredoxin 2)
- PRDX6 (peroxiredoxin 6)
- SOD1 (superoxide dismutase 1)
- SOD2 (superoxide dismutase 2)

Set: PMC7377942 F7
Study: PMC7377942
